# Leukemia, Myeloid, Chronic-Phase

Organism: Homo sapiens
Source: Enrichr library DisGeNET
Set type: genes associated with a disease
Resource: https://www.disgenet.org

Genes (70):
- NR4A3 (nuclear receptor subfamily 4 group A member 3)
- SFRP1 (secreted frizzled related protein 1)
- IFNA13 (interferon alpha 13)
- KITLG (KIT ligand)
- HLA-A (major histocompatibility complex, class I, A)
- BSPH1 (binder of sperm protein homolog 1)
- NR0B2 (nuclear receptor subfamily 0 group B member 2)
- FLT3 (fms related receptor tyrosine kinase 3)
- RGS6 (regulator of G protein signaling 6)
- G6PD (glucose-6-phosphate dehydrogenase)
- PTPN6 (protein tyrosine phosphatase non-receptor type 6)
- TP73 (tumor protein p73)
- JUNB (JunB proto-oncogene, AP-1 transcription factor subunit)
- CD1C (CD1c molecule)
- POU2F1 (POU class 2 homeobox 1)
- IFNA2 (interferon alpha 2)
- ABL1 (ABL proto-oncogene 1, non-receptor tyrosine kinase)
- THPO (thrombopoietin)
- TYR (tyrosinase)
- IFNA1 (interferon alpha 1)
- CSF3 (colony stimulating factor 3)
- IL3 (interleukin 3)
- EVPL (envoplakin)
- SLC22A1 (solute carrier family 22 member 1)
- RASA1 (RAS p21 protein activator 1)
- MTTP (microsomal triglyceride transfer protein)
- BMP2 (bone morphogenetic protein 2)
- MPG (N-methylpurine DNA glycosylase)
- MYC (MYC proto-oncogene, bHLH transcription factor)
- BMI1 (BMI1 proto-oncogene, polycomb ring finger)
- IRF2 (interferon regulatory factor 2)
- BECN1 (beclin 1)
- FBN2 (fibrillin 2)
- MECOM (MDS1 and EVI1 complex locus)
- SMAD1 (SMAD family member 1)
- CASP1 (caspase 1)
- BCR (BCR activator of RhoGEF and GTPase)
- IRF1 (interferon regulatory factor 1)
- BRCA1 (BRCA1 DNA repair associated)
- RALGAPB (Ral GTPase activating protein non-catalytic subunit beta)
- RUNX1 (RUNX family transcription factor 1)
- TGFB1 (transforming growth factor beta 1)
- IKZF1 (IKAROS family zinc finger 1)
- SOCS1 (suppressor of cytokine signaling 1)
- SFTPA1 (surfactant protein A1)
- TP53 (tumor protein p53)
- BMP4 (bone morphogenetic protein 4)
- CXCL12 (C-X-C motif chemokine ligand 12)
- TIE1 (tyrosine kinase with immunoglobulin like and EGF like domains 1)
- SIPA1 (signal-induced proliferation-associated 1)
- PTPN22 (protein tyrosine phosphatase non-receptor type 22)
- IFNB1 (interferon beta 1)
- CD34 (CD34 molecule)
- ATG5 (autophagy related 5)
- CES2 (carboxylesterase 2)
- NRAS (NRAS proto-oncogene, GTPase)
- ELANE (elastase, neutrophil expressed)
- ARHGAP24 (Rho GTPase activating protein 24)
- ABCB1 (ATP binding cassette subfamily B member 1)
- ATG4B (autophagy related 4B cysteine peptidase)
- XPC (XPC complex subunit, DNA damage recognition and repair factor)
- HIC1 (HIC ZBTB transcriptional repressor 1)
- SIRT1 (sirtuin 1)
- FGFR4 (fibroblast growth factor receptor 4)
- TBC1D9 (TBC1 domain family member 9)
- A2ML1 (alpha-2-macroglobulin like 1)
- CCR7 (C-C motif chemokine receptor 7)
- CNTNAP1 (contactin associated protein 1)
- FN1 (fibronectin 1)
- ZNF224 (zinc finger protein 224)
